Organism: Rattus norvegicus
Source: Gene Ontology annotations
Aspect: biological process
Evidence codes: IDA direct assay; IEA electronic annotation; ISO sequence orthology; ISS sequence or structural similarity

Genes annotated directly (6):
- Cd300lf (Cd300 molecule-like family member F): involved in, ISS; ISO
- Cd84 (CD84 molecule): involved in, IEA; ISO
- Cnr1 (cannabinoid receptor 1): involved in, IDA PMID:18552882; IEA
- Cnr2 (cannabinoid receptor 2): involved in, IDA PMID:18552882; IEA
- Milr1: involved in, ISS; ISO
- Rabgef1 (RAB guanine nucleotide exchange factor 1): acts upstream of or within, ISO

Further genes annotated to more specific terms (4):
Enpp3 Fer Cd300a Ptpn6

GO term: negative regulation of mast cell activation
Any process that stops, prevents, or reduces the frequency, rate, or extent of mast cell activation.
Identifier: GO:0033004
Parent terms: is a negative regulation of leukocyte activation; is a regulation of mast cell activation
Regulates: negatively regulates mast cell activation
Child terms with annotated genes: negative regulation of mast cell activation involved in immune response (4)
